GO term: histone H3K9me2/3 reader activity
Species: Canis lupus familiaris
Database: Gene Ontology annotations
Description: A histone reader that recognizes a histone H3 trimethylated at lysine 9. In some organisms, there is only H3K9me2, not H3K9me3, but this modification is recognized by homologous readers.
Identifier: GO:0062072
Parent terms: is a histone H3 reader activity
Aspect: molecular function
Evidence codes: IBA biological aspect of ancestor; IEA electronic annotation

Genes annotated directly (5):
- DPPA3 (developmental pluripotency associated 3): enables, IBA
- A0A8I3NWU9: enables, IBA
- HDGFL2 (HDGF like 2): enables, IBA; IEA
- CBX2 (chromobox 2): enables, IBA; IEA
- CDYL (chromodomain Y like): enables, IBA

Genes annotated directly: enables, IEA (6):
- CBX1 (chromobox 1)
- CBX5 (chromobox 5)
- HLTF (helicase like transcription factor)
- MPHOSPH8 (M-phase phosphoprotein 8)
- TNRC18 (trinucleotide repeat containing 18)
- UHRF1 (ubiquitin like with PHD and ring finger domains 1)
